Phenotype: Cerebrospinal fluid rhinorrhoea
Species: Homo sapiens
Database: Human Phenotype Ontology gene annotations
Description: Drainage of cerebrospinal fluid through the nose. This can occur when there is a fistula between the dura and the skull base and discharge of cerebrospinal fluid (CSF) from the nose.
Identifier: HP:0030998
Synonyms: CSF rhinorrhoea
Parent terms: is a Abnormal cerebrospinal fluid morphology

Genes with this phenotype in their diseases (2):
- IGHG2 (immunoglobulin heavy constant gamma 2 (G2m marker)): Recurrent infections associated with rare immunoglobulin isotypes deficiency (ORPHA:183675, very rare)
- IGKC (immunoglobulin kappa constant): Recurrent infections associated with rare immunoglobulin isotypes deficiency (ORPHA:183675, very rare)
